C9orf152 (Homo sapiens): relations recorded in curated interaction databases

C9orf152 interacts with ANKS1A (BioGRID) [PMID 32296183]; MLH1 (IntAct/BioGRID) [PMID 32296183]; PITRM1 (BioGRID) [PMID 33961781]; SEC24D (BioGRID) [PMID 33961781]; ZYG11B (BioGRID) [PMID 33961781].